Organism: Homo sapiens
Source: Probes & Drugs

Targets (4):
- TEK (TEK receptor tyrosine kinase): biochemical pActivity 6.41
- LCK (LCK proto-oncogene, Src family tyrosine kinase): biochemical pActivity 6.73
- KDR (kinase insert domain receptor): biochemical pActivity 9.0
- MET (MET proto-oncogene, receptor tyrosine kinase): biochemical pActivity 6.19

Compound: PD082341
